Organism: Homo sapiens
Source: Enrichr library PheWeb 2019
Set type: genes mapped to variants associated with a trait
Resource: http://pheweb.sph.umich.edu/

Genes (13):
- ADGRL2 (adhesion G protein-coupled receptor L2)
- ANXA8 (annexin A8)
- CACNA1C (calcium voltage-gated channel subunit alpha1 C)
- EBF3 (EBF transcription factor 3)
- FAM187B (family with sequence similarity 187 member B)
- KRT74 (keratin 74)
- RNF125 (ring finger protein 125)
- RP11-180C1.1
- SORCS1 (sortilin related VPS10 domain containing receptor 1)
- TAFA5 (TAFA chemokine like family member 5)
- TCF4 (transcription factor 4)
- TRIM22 (tripartite motif containing 22)
- TRIM5 (tripartite motif containing 5)

Gene set: Cancer of major salivary glands
